protein farnesyltransferase complex
Gallus gallus, Gene Ontology annotations

A protein complex that possesses protein farnesyltransferase activity.

Identifier: GO:0005965
Parent terms: is a transferase complex; part of cytoplasm
Aspect: cellular component
Evidence codes: IBA biological aspect of ancestor; IEA electronic annotation

Genes annotated directly (2):
- FNTA (farnesyltransferase, CAAX box, alpha): part of, IBA; IEA
- FNTB (farnesyltransferase, CAAX box, beta): part of, IEA; IBA
